Organism: Homo sapiens
Source: miEAA, HMDD precursor

microRNAs (2):
hsa-mir-182, hsa-mir-503

microRNA set: Colon Adenoma
